GO term: aryl-alcohol dehydrogenase (NADP+) activity
Species: Escherichia coli K-12
Database: Gene Ontology annotations
Description: Catalysis of the reaction: an aromatic alcohol + NADP+ = an aromatic aldehyde + NADPH.
Identifier: GO:0047681
Parent terms: is a oxidoreductase activity, acting on the CH-OH group of donors, NAD or NADP as acceptor
Aspect: molecular function
Evidence codes: IDA direct assay

Genes annotated directly (1):
- dkgB (methylglyoxal reductase DkgB): enables, IDA PMID:16813561
